GO term: ribose phosphate biosynthetic process
Species: Macaca mulatta
Database: Gene Ontology annotations
Description: The chemical reactions and pathways resulting in the formation of ribose phosphate, any phosphorylated ribose sugar.
Identifier: GO:0046390
Synonyms: ribose phosphate anabolism; ribose phosphate biosynthesis; ribose phosphate formation; ribose phosphate synthesis
Parent terms: is a ribose phosphate metabolic process; is a organophosphate biosynthetic process; is a carbohydrate derivative biosynthetic process
Child terms with annotated genes: 5-phosphoribose 1-diphosphate biosynthetic process (4); ribonucleotide biosynthetic process (106)
Aspect: biological process
Evidence codes: IEA electronic annotation

Genes annotated directly (1):
- G6PD (glucose-6-phosphate dehydrogenase): involved in, IEA

Further genes annotated to more specific terms (110):
- PRPS2 (phosphoribosyl pyrophosphate synthetase 2)
- DONSON (DNA replication fork stabilization factor DONSON)
- ATP5F1C (ATP synthase F1 subunit gamma)
- A0A5F8A4Z4
- CTPS2 (CTP synthase 2)
- NME3 (NME/NM23 nucleoside diphosphate kinase 3)
- ATP5F1A (ATP synthase F1 subunit alpha)
- NPPB (natriuretic peptide B)
- CMPK1 (cytidine/uridine monophosphate kinase 1)
- IMPDH2 (inosine monophosphate dehydrogenase 2)
- AK4 (adenylate kinase 4)
- LOC707476 (ATP synthase, H+ transporting, mitochondrial Fo complex, subunit C1 (subunit 9)-like)
- ATP6 (ATP synthase F0 subunit 6)
- GART (phosphoribosylglycinamide formyltransferase, phosphoribosylglycinamide synthetase, phosphoribosylaminoimidazole synthetase)
- ATP5F1B (ATP synthase F1 subunit beta)
- GUCY2D (guanylate cyclase 2D, retinal)
- ADCY6 (adenylate cyclase 6)
- PRPS1L1 (phosphoribosyl pyrophosphate synthetase 1 like 1)
- ADCY1 (adenylate cyclase 1)
- A0A5F8AJS7
- IMPDH1 (inosine monophosphate dehydrogenase 1)
- NME2 (NME/NM23 nucleoside diphosphate kinase 2)
- F7GMK9
- ATP8 (ATP synthase F0 subunit 8)
- GMPS (guanine monophosphate synthase)
- LOC698764 (inosine-5'-monophosphate dehydrogenase 1)
- CAD (carbamoyl-phosphate synthetase 2, aspartate transcarbamylase, and dihydroorotase)
- NME5 (NME/NM23 family member 5)
- UCKL1 (uridine-cytidine kinase 1 like 1)
- NUDT2 (nudix hydrolase 2)
- ATP5PB (ATP synthase peripheral stalk-membrane subunit b)
- F6ZYK2
- ADCY5 (adenylate cyclase 5)
- ADCY3 (adenylate cyclase 3)
- GUCY1A1 (guanylate cyclase 1 soluble subunit alpha 1)
- ADCY8 (adenylate cyclase 8)
- HPRT1 (hypoxanthine phosphoribosyltransferase 1)
- ATP5F1E (ATP synthase F1 subunit epsilon)
- STOML2 (stomatin like 2)
- A0A5F7ZTZ8
- F7ALL9
- PRPS1 (phosphoribosyl pyrophosphate synthetase 1)
- UMPS (uridine monophosphate synthetase)
- PFAS (phosphoribosylformylglycinamidine synthase)
- PAPSS2 (3'-phosphoadenosine 5'-phosphosulfate synthase 2)
- ATP5ME (ATP synthase membrane subunit e)
- ATP5F1D (ATP synthase F1 subunit delta)
- UCK2 (uridine-cytidine kinase 2)
- AMPD3 (adenosine monophosphate deaminase 3)
- NME6 (NME/NM23 nucleoside diphosphate kinase 6)
- ATP5PD (ATP synthase peripheral stalk subunit d)
- TGFB1 (transforming growth factor beta 1)
- LOC706691 (ATP synthase, H+ transporting, mitochondrial Fo complex, subunit C3 (subunit 9)-like)
- AK1 (adenylate kinase 1)
- GUCY1B1 (guanylate cyclase 1 soluble subunit beta 1)
- ADSS1 (adenylosuccinate synthase 1)
- CDA (cytidine deaminase)
- UCK1 (uridine-cytidine kinase 1)
- ADCY10 (adenylate cyclase 10)
- CTPS1 (CTP synthase 1)
- GUCY1A2 (guanylate cyclase 1 soluble subunit alpha 2)
- A0A1D5QMD2
- ATP5MC1 (ATP synthase membrane subunit c locus 1)
- ATP5PF (ATP synthase peripheral stalk subunit F6)
- COX11 (cytochrome c oxidase copper chaperone COX11)
- PAPSS1 (3'-phosphoadenosine 5'-phosphosulfate synthase 1)
- NME1 (NME/NM23 nucleoside diphosphate kinase 1)
- UPP1 (uridine phosphorylase 1)
- ADCY4 (adenylate cyclase 4)
- NME9 (NME/NM23 family member 9)
- NPR2 (natriuretic peptide receptor 2)
- ATIC (5-aminoimidazole-4-carboxamide ribonucleotide formyltransferase/IMP cyclohydrolase)
- PAICS (phosphoribosylaminoimidazole carboxylase and phosphoribosylaminoimidazolesuccinocarboxamide synthase)
- ATP5MG (ATP synthase membrane subunit g)
- HP (haptoglobin)
- NPPC (natriuretic peptide C)
- APRT (adenine phosphoribosyltransferase)
- GUK1 (guanylate kinase 1)
- ADSS2 (adenylosuccinate synthase 2)
- DHODH (dihydroorotate dehydrogenase (quinone))
- AMPD1 (adenosine monophosphate deaminase 1)
- DECR2 (2,4-dienoyl-CoA reductase 2)
- PPAT (phosphoribosyl pyrophosphate amidotransferase)
- ADK (adenosine kinase)
- LOC699117 (ATP synthase subunit d, mitochondrial-like)
- ATP5MC3 (ATP synthase membrane subunit c locus 3)
- AK3 (adenylate kinase 3)
- PRPSAP1 (phosphoribosyl pyrophosphate synthetase associated protein 1)
- ADSL (adenylosuccinate lyase)
- A0A5F7ZRZ3
- AK2 (adenylate kinase 2)
- A0A5F7ZJD3
- NME7 (NME/NM23 family member 7)
- MIMS2 (mitochondrial inner membrane scaffold 2)
- RFK (riboflavin kinase)
- ATP5MC2 (ATP synthase membrane subunit c locus 2)
- PRTFDC1 (phosphoribosyl transferase domain containing 1)
- GUCY2C (guanylate cyclase 2C)
- GUCY2F (guanylate cyclase 2F, retinal)
- NPR1 (natriuretic peptide receptor 1)
- AK9 (adenylate kinase 9)
- NME4 (NME/NM23 nucleoside diphosphate kinase 4)
- ADCY7 (adenylate cyclase 7)
- ADCY2 (adenylate cyclase 2)
- NPPA (natriuretic peptide A)
- AMPD2 (adenosine monophosphate deaminase 2)
- ADA (adenosine deaminase)
- ALDOA (aldolase, fructose-bisphosphate A)
- ADCY9 (adenylate cyclase 9)
- SLC25A13 (solute carrier family 25 member 13)
